# hsa-miR-675

Organism: Homo sapiens
Source: Harmonizome dataset TargetScan Predicted Nonconserved microRNA Targets
Set type: microRNA
Association: target gene-microRNA associations predicted using nonconserved miRNA seed sequences
Measurement: association by computational motif search

microRNA 675. microRNAs (miRNAs) are short (20-24 nt) non-coding RNAs that are involved in post-transcriptional regulation of gene expression in multicellular organisms by affecting both the stability and translation of mRNAs. miRNAs are transcribed by RNA polymerase II as part of capped and polyadenylated primary transcripts (pri-miRNAs) that can be either protein-coding or non-coding. The primary transcript is cleaved by the Drosha ribonuclease III enzyme to produce an approximately 70-nt stem-loop precursor miRNA (pre-miRNA), which is further cleaved by the cytoplasmic Dicer ribonuclease to generate the mature miRNA and antisense miRNA star (miRNA*) products. The mature miRNA is incorporated into a RNA-induced silencing complex (RISC), which recognizes target mRNAs through imperfect base pairing with the miRNA and most commonly results in translational inhibition or destabilization of the target mRNA. The RefSeq represents the predicted microRNA stem-loop. [provided by RefSeq, Sep 2009] (NCBI Entrez Gene Database, 100033819)

Genes (130):
- OPA3 (outer mitochondrial membrane lipid metabolism regulator OPA3)
- ICAM3 (intercellular adhesion molecule 3)
- CDKN2A (cyclin dependent kinase inhibitor 2A)
- TBK1 (TANK binding kinase 1)
- PCYT1B (phosphate cytidylyltransferase 1B, choline)
- LRIG2 (leucine rich repeats and immunoglobulin like domains 2)
- G6PC3 (glucose-6-phosphatase catalytic subunit 3)
- RNASE7 (ribonuclease A family member 7)
- TGFBI (transforming growth factor beta induced)
- PIP5K1B (phosphatidylinositol-4-phosphate 5-kinase type 1 beta)
- GPR55 (G protein-coupled receptor 55)
- MICAL3 (microtubule associated monooxygenase, calponin and LIM domain containing 3)
- CHMP1A (charged multivesicular body protein 1A)
- HARS1 (histidyl-tRNA synthetase 1)
- HEG1 (heart development protein with EGF like domains 1)
- PHLDA1 (pleckstrin homology like domain family A member 1)
- PKD1 (polycystin 1, transient receptor potential channel interacting)
- ENDOV (endonuclease V)
- PIGR (polymeric immunoglobulin receptor)
- DGAT1 (diacylglycerol O-acyltransferase 1)
- DCANP1 (dendritic cell associated nuclear protein 1)
- MYORG (myogenesis regulating glycosidase)
- LCN2 (lipocalin 2)
- CD247 (CD247 molecule)
- NXNL2 (nucleoredoxin like 2)
- DDX23 (DEAD-box helicase 23)
- BHLHE41 (basic helix-loop-helix family member e41)
- FADD (Fas associated via death domain)
- PLXNB2 (plexin B2)
- URM1 (ubiquitin related modifier 1)
- TEDDM1 (transmembrane epididymal protein 1)
- FBXO27 (F-box protein 27)
- ACO1 (aconitase 1)
- KCNH6 (potassium voltage-gated channel subfamily H member 6)
- CNTFR (ciliary neurotrophic factor receptor)
- R3HCC1 (R3H domain and coiled-coil containing 1)
- CHST15 (carbohydrate sulfotransferase 15)
- FARP1 (FERM, ARH/RhoGEF and pleckstrin domain protein 1)
- JMJD6 (jumonji domain containing 6, arginine demethylase and lysine hydroxylase)
- MAPK1 (mitogen-activated protein kinase 1)
- PITPNM2 (phosphatidylinositol transfer protein membrane associated 2)
- PODXL2 (podocalyxin like 2)
- NNAT (neuronatin)
- ALDH3B1 (aldehyde dehydrogenase 3 family member B1)
- GAS7 (growth arrest specific 7)
- NAA60 (N-alpha-acetyltransferase 60, NatF catalytic subunit)
- CAMK2B (calcium/calmodulin dependent protein kinase II beta)
- AP3D1 (adaptor related protein complex 3 subunit delta 1)
- RARA (retinoic acid receptor alpha)
- ZNF853 (zinc finger protein 853)
- RBM38 (RNA binding motif protein 38)
- ZMIZ1 (zinc finger MIZ-type containing 1)
- FBXL16 (F-box and leucine rich repeat protein 16)
- SLC8B1 (solute carrier family 8 member B1)
- PEAR1 (platelet endothelial aggregation receptor 1)
- SYDE1 (synapse defective Rho GTPase activating protein 1)
- GNE (glucosamine (UDP-N-acetyl)-2-epimerase/N-acetylmannosamine kinase)
- EPB41L2 (erythrocyte membrane protein band 4.1 like 2)
- GLIS3 (GLIS family zinc finger 3)
- DRC4 (dynein regulatory complex subunit 4)
- RAD1 (RAD1 checkpoint DNA exonuclease)
- ADGRF2P (adhesion G protein-coupled receptor F2, pseudogene)
- APOH (apolipoprotein H)
- SUN3 (Sad1 and UNC84 domain containing 3)
- RUNX1 (RUNX family transcription factor 1)
- EXOC3 (exocyst complex component 3)
- DEPDC5 (DEP domain containing 5, GATOR1 subcomplex subunit)
- TKFC (triokinase and FMN cyclase)
- TUBB4A (tubulin beta 4A class IVa)
- CRAMP1 (cramped chromatin regulator 1)
- DLL3 (delta like canonical Notch ligand 3)
- SPATA31J1 (SPATA31 subfamily J member 1)
- RIPOR3 (RIPOR family member 3)
- SCARA3 (scavenger receptor class A member 3)
- GAPDH (glyceraldehyde-3-phosphate dehydrogenase)
- XRRA1 (X-ray radiation resistance associated 1)
- STARD7 (StAR related lipid transfer domain containing 7)
- C14orf119 (chromosome 14 open reading frame 119)
- ZNF22-AS1 (ZNF22 antisense RNA 1)
- ADAM30 (ADAM metallopeptidase domain 30)
- DCST1 (DC-STAMP domain containing 1)
- MPPED2 (metallophosphoesterase domain containing 2)
- TMEM176B (transmembrane protein 176B)
- CABLES2 (Cdk5 and Abl enzyme substrate 2)
- FAIM2 (Fas apoptotic inhibitory molecule 2)
- REPIN1 (replication initiator 1)
- SLC22A20P (solute carrier family 22 member 20, pseudogene)
- WDR7 (WD repeat domain 7)
- PPEF2 (protein phosphatase with EF-hand domain 2)
- REPS2 (RALBP1 associated Eps domain containing 2)
- LHFPL4 (LHFPL tetraspan subfamily member 4)
- TTC21B (tetratricopeptide repeat domain 21B)
- RPH3A (rabphilin 3A)
- NKAIN1 (sodium/potassium transporting ATPase interacting 1)
- GNG7 (G protein subunit gamma 7)
- AQP8 (aquaporin 8)
- FUT6 (fucosyltransferase 6)
- RAX (retina and anterior neural fold homeobox)
- TMEM163 (transmembrane protein 163)
- ABTB2 (ankyrin repeat and BTB domain containing 2)
- PPP1R12C (protein phosphatase 1 regulatory subunit 12C)
- POLR1G (RNA polymerase I subunit G)
- GOSR2 (golgi SNAP receptor complex member 2)
- DRC3 (dynein regulatory complex subunit 3)
- OTUB2 (OTU deubiquitinase, ubiquitin aldehyde binding 2)
- TMT1A (thiol methyltransferase 1A)
- OTUD4 (OTU deubiquitinase 4)
- SLC29A4 (solute carrier family 29 member 4)
- ANKS1B (ankyrin repeat and sterile alpha motif domain containing 1B)
- CRYAA (crystallin alpha A)
- BORCS8 (BLOC-1 related complex subunit 8)
- TCTN2 (tectonic family member 2)
- SYN1 (synapsin I)
- CACNG2 (calcium voltage-gated channel auxiliary subunit gamma 2)
- SIRT7 (sirtuin 7)
- SSTR1 (somatostatin receptor 1)
- ILRUN (inflammation and lipid regulator with UBA-like and NBR1-like domains)
- NCAPH2 (non-SMC condensin II complex subunit H2)
- MXD3 (MAX dimerization protein 3)
- BRSK2 (BR serine/threonine kinase 2)
- STAT4 (signal transducer and activator of transcription 4)
- QPCTL (glutaminyl-peptide cyclotransferase like)
- ABL1 (ABL proto-oncogene 1, non-receptor tyrosine kinase)
- R3HDM4 (R3H domain containing 4)
- UBAC2 (UBA domain containing 2)
- TRIM14 (tripartite motif containing 14)
- TXNDC5 (thioredoxin domain containing 5)
- SLC6A8 (solute carrier family 6 member 8)
- CARINH (colitis associated IRF1 antisense regulator of intestinal homeostasis)
- METTL9 (methyltransferase 9, His-X-His N1(pi)-histidine)

Link: http://www.targetscan.org/cgi-bin/targetscan/vert_70/targetscan.cgi?mirg=hsa-miR-675
